JADE3 (Homo sapiens): relations recorded in MSigDB transcription factor motif sets

JADE3 has its expression controlled by CEBPA; CEBPB; FOXO4; KAT2B; PAX4; POU1F1; SRY; TCF3; TFCP2.